# regulation of smoothened signaling pathway involved in dorsal/ventral neural tube patterning

Organism: Homo sapiens
Source: miEAA, miRPathDB GO Biological process mature

microRNAs (1):
hsa-miR-22-3p
